# axis elongation

Organism: Danio rerio
Source: ZFIN single-gene phenotypes, by affected structure or process
Aspect: biological process

The developmental growth that results in the elongation of a line that defines polarity or symmetry in an anatomical structure.

Genes whose perturbation gives this phenotype (19):
- bmp2b (bone morphogenetic protein 2b): (decreased process quality) bmp2b<tdc24/tdc24> ZDB-PUB-211106-4
- cbsb (cystathionine beta-synthase b): (disrupted) cbsb<mw207/mw207> ZDB-PUB-180306-5
- cspg4 (chondroitin sulfate proteoglycan 4): (process quality) AB + MO2-cspg4 ZDB-PUB-200403-244; (process quality) AB + MO1-cspg4 ZDB-PUB-200403-244; (process quality) AB + MO1-cspg4 + MO2-cspg4 ZDB-PUB-200403-244
- ctnnd1 (catenin delta 1): (disrupted) WIK/AB + MO3-ctnnd1 ZDB-PUB-220622-14
- def6a (DEF6 guanine nucleotide exchange factor a): (disrupted) WT + MO2-def6a ZDB-PUB-111115-2
- dhfr (dihydrofolate reductase): (decreased rate) WT + MO1-dhfr + MO3-dhfr ZDB-PUB-111129-31
- dvl2 (dishevelled segment polarity protein 2): (delayed) dvl2<sdu15/sdu15> ZDB-PUB-180807-5
- dvl3a (dishevelled segment polarity protein 3a): (delayed) dvl3a<sdu16/sdu16> ZDB-PUB-180807-5
- gon4lb (gon-4 like b): (decreased process quality) gon4lb<vu66/vu66> ZDB-PUB-180405-9
- gpc4 (glypican 4): (decreased process quality) gpc4<m818/m818> ZDB-PUB-180405-9
- kcnh1a (potassium voltage-gated channel subfamily H member 1a): (disrupted) AB/TU + MO1-kcnh1a ZDB-PUB-120830-39
- kcnh1b (potassium voltage-gated channel subfamily H member 1b): (disrupted) AB/TU + MO1-kcnh1b ZDB-PUB-120830-39
- ppp1cb (protein phosphatase 1, catalytic subunit, beta isozyme): (decreased process quality) WT + MO2-ppp1cb ZDB-PUB-130927-15
- ppp1cbl (protein phosphatase 1, catalytic subunit, beta isoform, like): (decreased process quality) WT + MO1-ppp1cbl ZDB-PUB-130927-15
- rnf25 (ring finger protein 25): (decreased occurrence) rnf25<zf761/zf761> (AB) ZDB-PUB-160324-2
- smad4a (SMAD family member 4a): (decreased process quality) smad4a<fci101/fci101> ZDB-PUB-211106-4
- stk25a (serine/threonine kinase 25a): (arrested) WT + MO2-stk25a ZDB-PUB-120105-82
- syne2b (spectrin repeat containing, nuclear envelope 2b): (delayed) syne2b<sdu37/sdu37> ZDB-PUB-210706-10
- zic3 (zic family member 3 heterotaxy 1 (odd-paired homolog, Drosophila)): (disrupted) AB + MO1-zic3 ZDB-PUB-120202-3

Further genes annotated to more specific terms (42):
acvr1l akap12b ankrd6b ap2a1 bbs1 bbs4 cdh2 cdx4 cfl1 cthrc1a dact2 dcn eaf1 eaf2 igf2a igf2b lurap1 metap2b mkks ndr2 nphp3 pigp porcn ppp1r12a prickle1a
prickle1b rgs3a rhoab ror2 rpl22l1 ryk scrib smad2 snai1b tax1bp3 tmem67 usp38 vangl2 wnt11f2 wnt5b yob zeb2b

Identifier: GO:0003401
Parent terms: is a developmental growth involved in morphogenesis
Child terms with annotated genes: convergent extension involved in axis elongation (45); axis elongation involved in somitogenesis (3)
